Signature: IL33 PATHWAY
Species: Homo sapiens
Database: PTMsigDB
Category: NetPath pathway sites

Proteins with sites that go up (29):
- AKT1 (AKT serine/threonine kinase 1): S473 up; T308 up
- ATF2 (activating transcription factor 2): T71 up
- BTK (Bruton tyrosine kinase): Y223 up
- EIF4EBP1 (eukaryotic translation initiation factor 4E binding protein 1): T37 up; T46 up
- FOXO1 (forkhead box O1): S256 up
- FOXO3 (forkhead box O3): S253 up; T32 up
- GAB2 (GRB2 associated binding protein 2): Y452 up
- GSK3A (glycogen synthase kinase 3 alpha): Y279 up
- GSK3B (glycogen synthase kinase 3 beta): S9 up; Y216 up
- GYS1 (glycogen synthase 1): S641 up
- JUN (Jun proto-oncogene, AP-1 transcription factor subunit): S73 up
- KIT (KIT proto-oncogene, receptor tyrosine kinase): S741 up; S746 up; S821 up; S959 up; Y568 up; Y570 up; Y703 up; Y721 up; Y730 up; Y823 up; Y900 up; Y936 up
- MAP2K1 (mitogen-activated protein kinase kinase 1): S218 up; S222 up
- MAP2K2 (mitogen-activated protein kinase kinase 2): S222 up; S226 up
- MAPK1 (mitogen-activated protein kinase 1): S202 up; Y205 up
- MAPK14 (mitogen-activated protein kinase 14): T180 up; Y182 up
- MAPK3 (mitogen-activated protein kinase 3): T202 up; Y204 up
- MAPK8 (mitogen-activated protein kinase 8): T183 up; Y185 up
- MITF (melanocyte inducing transcription factor): S409 up; S73 up
- MTOR (mechanistic target of rapamycin kinase): S2448 up
- NFATC2 (nuclear factor of activated T cells 2): S53 up
- PLCG1 (phospholipase C gamma 1): Y783 up
- PTPN11 (protein tyrosine phosphatase non-receptor type 11): Y542 up
- RELA (RELA proto-oncogene, NF-kB subunit): S536 up
- RPS6 (ribosomal protein S6): S235 up; S236 up
- RPS6KB1 (ribosomal protein S6 kinase B1): T390 up
- STAT1 (signal transducer and activator of transcription 1): Y701 up
- STAT3 (signal transducer and activator of transcription 3): Y705 up
- STAT5A (signal transducer and activator of transcription 5A): Y694 up
